D-glucosamine catabolic process
Dictyostelium discoideum, Gene Ontology annotations

The chemical reactions and pathways resulting in the breakdown of glucosamine (2-amino-2-deoxyglucopyranose), an aminodeoxysugar that occurs in combined form in chitin.

Identifier: GO:0006043
Synonyms: chitosamine catabolic process; chitosamine catabolism; glucosamine breakdown; glucosamine catabolic process; glucosamine catabolism; glucosamine degradation
Parent terms: is a D-glucosamine metabolic process; is a glucosamine-containing compound catabolic process
Aspect: biological process
Evidence codes: IBA biological aspect of ancestor; ISS sequence or structural similarity

Genes annotated directly (1):
- gnpda1 (glucosamine-6-phosphate deaminase): involved in, ISS; IBA
